hypotension
Mus musculus (genes given as human orthologs), Harmonizome dataset MPO Gene-Phenotype Associations

Blood pressure that is abnormally low. (Experimental Factor Ontology, EFO_0005251)

Link: http://www.informatics.jax.org/searches/Phat.cgi?id=MP:0001596
Set type: phenotype
Association: gene-phenotype associations from phenotyping studies of knockout mice
Measurement: association by various assays depending on phenotype

Genes (23):
ACE2 AGTR1 NPR3 KLF3 OXSR1 SLC9A3 ADRA1D REN CYP11B1 PPARA STK39 BMAL1 ADRA1A AVPR1A ACE FGF2 NPAS2 AGT RGS5 OXT LEP DUSP1 PTGER2
